Organism: Rattus norvegicus
Source: Gene Ontology annotations
Aspect: molecular function
Evidence codes: IBA biological aspect of ancestor; IDA direct assay; IEA electronic annotation; IPI physical interaction; ISO sequence orthology; ISS sequence or structural similarity

Genes annotated directly (28):
- Arpc2 (actin related protein 2/3 complex, subunit 2): enables, IDA PMID:22689987
- Daxx (death-domain associated protein): enables, IPI with Kif5b PMID:18932217
- Dcdc2a (doublecortin domain containing 2a): enables, IPI with Kif3a PMID:21698230
- Dcp1a (decapping mRNA 1A): enables, IDA PMID:23487039
- Disc1 (DISC1 scaffold protein): enables, IDA PMID:17202468
- Dlg1 (discs large MAGUK scaffold protein 1): enables, IPI with Kif1b PMID:12097473
- Dlg4 (discs large MAGUK scaffold protein 4): enables, IPI with Kif1b PMID:12097473
- Kcna2 (potassium voltage-gated channel subfamily A member 2): enables, IPI with Kif5b PMID:17241275
- Kif3a: enables, IPI with Kif3c PMID:9487132
- Kif3c: enables, IPI with Kif3a PMID:9487132
- Klc1: enables, IBA
- Klc3: enables, IBA; ISO
- Klc4: enables, IBA
- Kpnb1 (karyopherin subunit beta 1): enables, IPI with Kifc1 PMID:16371587
- Ktn1 (kinectin 1): enables, IEA
- Lrp8 (LDL receptor related protein 8): enables, IPI with Kif5c PMID:11238452
- Magi2 (membrane associated guanylate kinase, WW and PDZ domain containing 2): enables, IPI with Kif1b PMID:12097473
- Map7d2 (MAP7 domain containing 2): enables, IDA PMID:30784582; IEA; ISO
- Mapk8 (mitogen-activated protein kinase 8): enables, IPI with Kif5b PMID:18932217
- Mapk8ip1 (mitogen-activated protein kinase 8 interacting protein 1): enables, ISS; IEA; ISO
- Mapk8ip3 (mitogen-activated protein kinase 8 interacting protein 3): enables, ISS; IBA; ISO
- Nup62 (nucleoporin 62): enables, IPI with Kifc1 PMID:16371587
- Plekhm2 (pleckstrin homology and RUN domain containing M2): enables, IBA; IEA; ISO
- Spag9 (sperm associated antigen 9): enables, IBA; ISO
- Stau2 (staufen double-stranded RNA binding protein 2): enables, IDA PMID:17587311
- Syne2 (spectrin repeat containing nuclear envelope protein 2): enables, IBA
- Tor1a (torsin family 1, member A): enables, IDA PMID:14970196; IPI with Klc1 PMID:14970196; IBA; IEA; 1 more
- Trak2: enables, IDA PMID:15644324

Genes annotated directly: enables, ISO (11):
- Ift88 (intraflagellar transport 88)
- Klc2
- Clstn1 (calsyntenin 1)
- Cimap3 (ciliary microtubule associated protein 3)
- Actb (actin, beta)
- Kif5a
- Nek6 (NIMA-related kinase 6)
- Ttbk2 (tau tubulin kinase 2)
- Shtn1 (shootin 1)
- Kifbp
- Jakmip1 (janus kinase and microtubule interacting protein 1)

Genes annotated directly: enables, IEA; ISO (14):
Sack1d, Arhgef10, Sptbn5, Snca, Mapk8ip2, Crocc, Kifap3, Rab29, Prc1, Atcay, Ap1ar, Ap1g1, Kif18b, Kcnc1

GO term: kinesin binding
Interacting selectively and non-covalently and stoichiometrically with kinesin, a member of a superfamily of microtubule-based motor proteins that perform force-generating tasks such as organelle transport and chromosome segregation.
Identifier: GO:0019894
Parent terms: is a cytoskeletal protein binding
